BC-1
Homo sapiens, Harmonizome dataset GDSC Cell Line Gene Expression Profiles

Set type: cell line
Association: gene-cell line associations by differential expression of gene across cell lines
Measurement: gene expression by microarray

High expression (360):
TYRO3, TSC22D4, ZC3H3, CBX6, SGSH, VPS28, IL2RB, ZNF592, SPATA20, GPAA1, NCOA2, CIDEB, BCORL1, EPX, TRGV5, G6PC3, RPAP1, AAMP, TRAF3IP3, PTDSS1, TCIRG1, ZNF142, TNIP2, CFHR4, AGO2,
NDUFB2, LY6E, TMEM168, RAB36, LRRC14, IVD, SHARPIN, SMARCC2, IRF2, SLAMF7, B3GAT3, SCAMP3, GSDMD, VDR, STIMATE, VPS39, PMVK, SNRNP27, TRIB1, ATP5MC2, ATP13A1, P4HTM, SH3GL2, IFI30, HLA-A,
PEX14, PSTPIP1, ARL5A, LDB1, SUB1, PYCR3, NOTCH2NLA, IL10, HMGN3, NDUFA7, NOTCH2, PRDM1, RPL8, RABGGTA, DUT, PLPP3, ZFTRAF1, ABHD14A, DNPEP, TAPBPL, LY9, DUSP22, TRAPPC9, ZNF207, BLOC1S1,
AP3S2, ADPGK, ADAR, CAMSAP2, XPNPEP1, NDUFA13, EMP3, BUD23, APOBEC3F, MAGEC1, HBD, TM2D3, IKBKE, ZNF45, GRINA, RNASET2, DPY19L4, PIM2, DHX30, TKFC, HEXA, UBB, B4GALT3, STIM1, LARP1,
CASP7, TPO, MGAT5, PSEN2, DGCR6L, MR1, ARF3, PFAS, NCSTN, AEN, GABARAP, PBXIP1, GZMM, TXLNA, PRKRIP1, UBOX5, STRADA, FLAD1, TP53BP1, UBAP2L, AHSA1, NOMO2, OGDH, TSHR, CLSTN3,
SDK1, TMEM147, UBE2Z, VAMP2, TERT, TUFM, C8A, DAZL, FBXL6, NOAZFP, TMA7, ATP6V0C, CNPY2, STAT6, BANP, POLR2A, VHL, TECTA, TENT5C, COX6C, GYPE, RNPEPL1, CNNM3, B2M, PUF60,
LARS2, ARID3B, MAP4K1, CHMP4A, NUDT9, PSME3, ARSF, COPS7B, ANGEL1, BATF, CCDC33, IRF1, EXOSC4, ARFGAP2, PRIM2, LTB4R, CILP, GRK3, NDUFC1, TIMM17B, HOXB1, TAP1, HLA-B, LOC644450, NTRK1,
MIF, DNAJB2, EBAG9, TRMT112, ATP5MF, CD48, FLOT2, SEPTIN6, TARBP2, ZNF282, VPS13B, ASB8, ZER1, HP, MCL1, AGPAT3, SEC61A2, CPSF4, PRM1, PPIA, CDH18, SCRIB, CPM, IL21R, CS,
FIS1, NEUROD4, TMBIM6, EIF4E2, TOR1AIP2, RTF1, DECR2, CLDN15, NFKBIA, SLTM, GRWD1, CAMKK2, MAGEB1, TRAF2, PDZRN4, ZNF696, PIK3C3, STAU2, GTPBP1, PPID, WDR26, RAD54L2, OXR1, SLC61A1, ISG20,
HPS1, CDK5, TREX1, PAPOLB, MAU2, TAPBP, KAT2A, SETD1A, SRRM2, HLA-C, SCAMP2, SELE, LCMT2, SAMSN1, GPR68, GFUS, HOXB8, RAD51D, PABPC1, NDUFB11, NFKBIB, ATP6AP1, DVL2, DUS2, PI4KB,
PIGO, RBM14, TRMT2A, DHRS4, MAPK12, SKP1, PAQR6, SH2D2A, ABCA8, DCAF8, BTN3A1, UBAP2, WRAP73, RPL30, LHCGR, ZBTB7B, NEUROG1, GFER, MFNG, TMEM184C, TMEM80, LMBR1L, PPP6R2, NCAM2, TRAPPC6A,
SLC1A4, NUDCD3, CD96, SMG5, OAZ1, HSPA4L, SPHK2, GPN2, PTCD1, CCND2, HAMP, CALCOCO1, DSCR4, STUB1, CRYBB1, RAB5B, ESYT1, ATP5F1D, GCHFR, ATP6V0A2, TG, CLIC5, GBF1, TARDBP, NBN,
TMCO1, AAAS, GPR17, RPUSD2, TYW2, APOBEC3C, SHMT2, ATOX1, TNXB, RPN2, E2F6, MPI, NSUN5P2, BRINP3, MAGEH1, SCYL3, RORA, DEFA5, CEP350, SERF2, PMF1, MCM7, HLA-E, URGCP, ITM2A,
CTSO, GREM2, LETM1, AKAP3, COQ8A, ZNF276, CHERP, H2BC3, GTF3C2, FBXO46, BAZ2A, HYPK, UCP2, CHST15, PLD3, COX5A, PKM, PPCDC, MUC1, ADAM29, MLH3, CPSF1, NUCB1, SLC29A1, EFR3B,
HMGCL, TEX264, KCTD13, NADK, UBTF, EDN3, TRIM26, ST7, PPP1R3A, CD86

Low expression (227):
SRSF8, PDIA3, UNG, RAB40B, ARHGAP17, CSF1, MFHAS1, FOXD1, MOCS1, GNA11, GALE, BCR, DEK, EFHC1, KCTD15, DBN1, DCUN1D4, ETHE1, ACOX1, PRKCZ, ENO2, METRN, DHCR24, TICAM1, NSMF,
CISD1, MLYCD, DUSP8, ZNF219, SERINC5, HTR3A, KCNMB4, ISOC2, RIC8B, TUBB6, DNMBP, IL27RA, DYNC1I2, CDK20, RUFY3, BAIAP2, SOX4, CD83, ESD, NUCB2, SCML2, ZCCHC2, ASAP2, PARVA, CCSER2,
ORC4, HOMER3, SOS2, TUBB2A, ZCCHC14, CDC42EP4, PCTP, SERPINH1, PC, LRRC59, YPEL5, SPAST, RAI14, SPAG9, KDSR, ZNF175, UNC13B, CORO1B, ADORA2B, PUDP, CEND1, FTH1, WDR5B, CPAP, DNAI4,
SYNGR1, EIF4EBP1, TCEAL1, TMX4, RAB15, ZMIZ1, MYO7A, TEX2, RIPOR1, PPP1R26, PRKAA1, HERC5, CCND1, HYI, TRIM44, MEGF9, HK1, DUSP3, DYNC2LI1, GTF2IRD1, HHEX, SPDL1, NME4, DAAM1, ARL6IP1,
SEMA4C, ATF7, BRCC3, AGAP1, MSX1, AGPS, DSTN, TMEM144, CORO1C, FADS1, ICAM4, SDCBP, LTK, TDRKH, SEPTIN11, IFT57, GABARAPL1, OR2B2, CBLB, LMO1, NDRG2, PRKCI, DTX4, CA5BP1, TPST1,
TLCD3A, MGLL, LMTK1, TPMT, LZTS3, MTSS1, HEG1, SORT1, ETS2, NABP1, GGPS1, ADGRA2, LZTFL1, HOMER2, MCCC1, KIF13A, ID1, ACTN1, STK4, CDC42EP3, CBS, DIS3, ZYX, TNFRSF1A, PLPPR4,
ZNF112, FUT2, SCG5, PHYH, GSE1, NFE2L2, DEPDC5, PRKCB, TMEM158, CSNK1G3, CRISPLD2, MYO1B, YAP1, EIF2AK3, FADS3, TRIP10, CENPI, CD80, TAF1A, GLRX3, LAMP3, ASB13, NRIP1, HBEGF, STAM2,
SMG1, RASA3, RIN2, MSX2, DUSP1, CKAP4, TUBB3, SFXN3, COL6A2, TPM1, CDC25B, VPS53, WDR45B, PLXND1, HOXC11, RGS20, FUT4, PKN2, IFNGR1, KLF6, FERMT2, ELOVL6, NFIC, SRC, ADM,
GSTP1, TLL2, ALDH1A3, DYRK3, TSPAN13, CD99, HMOX1, ZNF117, ALDH4A1, VLDLR, PAK1, ZNF223, RCN1, RND3, LSR, NPHP4, ZNF273, PRKAG2, PLXNA3, RBFOX2, ZNF32, RSU1, GPER1, MLF1, GLUD2,
CD63, UBL3
